# NSMCE4A

Organism: Homo sapiens
Source: miEAA, NPInter precursor

microRNAs (3):
- hsa-mir-107
- hsa-mir-210
- hsa-mir-421
